# MYC (part 4 of 4)

Organism: Homo sapiens
Source: Harmonizome dataset ENCODE Transcription Factor Targets
Set type: transcription factor
Association: target gene-transcription factor associations by binding of transcription factor near transcription start site of gene
Measurement: transcription factor DNA-binding by ChIP-seq

v-myc avian myelocytomatosis viral oncogene homolog. The protein encoded by this gene is a multifunctional, nuclear phosphoprotein that plays a role in cell cycle progression, apoptosis and cellular transformation. It functions as a transcription factor that regulates transcription of specific target genes. Mutations, overexpression, rearrangement and translocation of this gene have been associated with a variety of hematopoietic tumors, leukemias and lymphomas, including Burkitt lymphoma. There is evidence to show that alternative translation initiations from an upstream, in-frame non-AUG (CUG) and a downstream AUG start site result in the production of two isoforms with distinct N-termini. The synthesis of non-AUG initiated protein is suppressed in Burkitt's lymphomas, suggesting its importance in the normal function of this gene. [provided by RefSeq, Jul 2008] (NCBI Entrez Gene Database, 4609)

Genes, continued:
GALNT9, KDM4C, NDUFB3, IGBP1, IDO1, MRPS25, MIR150, HNRNPF, HOTTIP, IWS1, NPHP3-AS1, C1orf174, NFAM1, CDC42BPB, CAPS2, ACO2, FOXE1, HMGXB3, AMZ2, GPHRA, DAXX, CEBPG, FAM86FP, DGCR5, AMN,
KIAA0586, NRXN2, DNMT1, CCDC154, MIR424, HYCC2, CCDC62, RTL6, MYH3, ARHGAP18, CNTN2, MFSD11, CCDC68, MIR4280, LOC727710, LOC643201, CIMIP2C, FUT7, NPAS4, MIR3196, LOXHD1, BCL2L14, DDX60L, DBN1, BTBD2,
NSD1, MIR600, DNAJC1, LINC00324, MIR4529, BSDC1, DIXDC1, EXOSC6, ARRDC4, LANCL1, FBXO15, CENPA, MIR760, HBA1, CHST6, C1orf21, IQCB1, LINC01550, EPCIP-AS1, MCCC1, BRPF1, MIR4520-1, MTIF3, BCL2L2, ESRP2,
PHF24, AGPAT4, EXOSC4, MTHFD2, LRRTM3, ASPHD1, ADISSP, CPN1, NIPAL3, ARHGEF28, DCTN2, EXOC4, DMKN, CWC25, ATP5PF, RIMOC1, ARFGEF2, C8orf58, MIR4470, IFT80, ERCC3, AREG, MAGI2-AS3, CASP14, HSD11B1L,
MSMP, GPR149, CALCOCO2, FOXE3, ARHGAP6, CYCS, LENEP, ACTR3C, LINC00589, DZIP1L, CBLN4, DPM1, HELZ2, DMXL1, COQ7, LOC284788, LINC01588, ATP6V0CP3, ATOH7, FAM133B, NDUFA9, KLHL29, LY6G6C, H3C13, CYP4F3,
GPIHBP1, H2BC11, CYP26A1, CACNB3, MATK, ASH2L, CCDC88B, C6orf136, GRAMD1C, LPCAT2, CSTA, HPS6, AFAP1-AS1, CHMP2A, KANK4, IL5RA, LOC646938, CPOX, CLTCL1, LOC100132215, FYN, DNASE2, CEMP1, DCAF15, AR,
ACTB, MARVELD1, AFF2, B3GNT8, MIR135B, DDX41, GPX4, CHUK, GTSE1-DT, CWC22, CDC73, LOC100506314, AKAP9, CDX1, ADA, MMP7, HK1, MIR2276, LRBA, FST, MIR4503, ENDOG, INVS, NRG4, DDX18,
FLNB, CRISP2, LOC100134868, MIDN, MIRLET7G, MIR127, DCTPP1, EPHB3, NME4, NFATC2IP, IFT46, CXXC4, NDRG4, RTL10, AGMAT, MIS12, MCU, COX14, MEIS2, MXD1, MYO9B, ACAP1, MT1G, DOK1, KLHL41,
DTHD1, CAV1, LOC152225, MCHR2, LAMC3, GRN, DENND5B, MREG, DEFB108B, CHD5, FBXL13, HBBP1, CCNG1, COX6B2, KCNA7, H1-9P, CENPP, BAIAP3, CHST9, MERTK, CKAP5, CCDC78, MATN3, NOL9, IGF2,
KRTAP12-2, FOXS1, DICER1-AS1, DGCR8, TSLIG3A, CIRSR, GGA3, CASQ1, CA12, ELL, FLNA, NCOA5, CD24, GATC, ANKRD35, MAP1B, ESD, APOM, PAXX, IGDCC4, NR2F2, BTBD19, METRN, NCRUPAR, GPR35,
LRSAM1, GINS3, MIR1343, GPC6, GPATCH2, MCTS2, GHRL, NSL1, MPC1, MORC3, FGF14, AARD, ARCN1, LYPD4, NAP1L2, MYO1H, DNAJC4, CD8A, B3GALNT1, CHML, METTL23, CPNE1, HNRNPD, GFPT1, CCDC87,
MYO5A, FLJ30679, COX17, FAM168A, MIR4651, EXOC6B, EAF1, C5, HSPB2, CTSW, HOXD10, DPAGT1, PRDM10-DT, IRF2BP2, F3, FBXO9, JUND, MCEMP1, CCNT1, LHFPL4, CSTF2, LINC00115, ACYP1, NEDD8, ITGB1BP1,
ATP1A1-AS1, EEF1DP3, FAM86C2P, LINC00239, MIR3921, ITPRIPL1, NT5C2, METTL2B, CCDC175, CRADD, ITGA6, HSPA1L, CEACAM3, MIR4468, HMCES, HELLS, CPNE7, CDIPT, LRP1B, HAS1, CACNA1B, INSM2, GMNC, MEN1, FOLR3,
MYBBP1A, CLDN23, CRABP1, NFKBIA, LINC01587, GRWD1, CPNE8, DAAM2, MGC12916, EPHA1, CEP120, MIR128-2, GRK3, CLEC4A, INGX, CCNJ, LGALS2, MIR4289, BNC2, GNAL, DOK3, GPRASP2, MIR1178, DUSP29, FAM78B,
DKFZP434J0226, GPRASP3, ATF7IP, EXD1, NAGS, RESF1, FXYD6-FXYD2, CCDC32, ELOVL4, MIR4696, NEFH, FOXO4, MED22, KHDC1L, DRD2, MFAP4, EMC1, ENOSF1, BBIP1, LRTM1, ARMC8, MYOM3, ABCC8, AEN, IRX4,
DCT, CCR6, KCNJ18, CELF3, CEP63, N4BP2, APBA2, GALK2, CCT6A2P, FES, HSFX2, HLA-DMA, CFAP418, BRINP3, MRPL41, MIR4739, DDX43, C22orf42, FBXO45, COL5A3, MRPS2, ARL17A, HSPA5, IGFL4, LINC00426,
KIF13B, C3orf18, LETMD1, CMIP, EMP1, CP, CLPS, MIR19B2, MIR3154, IFNA1, CFAP91, BCDIN3D, NDUFA11, GPR146, ACTR6, HNRNPDL, MTMR6, MIR1908, HIBADH, MAGIX, CDKN2D, LIMD2, UQCC4, DACT2, MIR3529,
H2AZ1, ITSN1, CYP4B1, MTR, CYP4F35P, EN1, HORMAD2, ANKRD33, ACAD11, MAP3K13, MIR1539, MARCHF4, FABP5P3, SNHG32, MND1, HSPBP1, ALG12, HMGB1, MIR1247, KHSRP, GPR143, FOXF1, GBP4, DYNC1H1, AVP,
HOXA11, CHIT1, ATP9B, CAMTA1, LINC02909, IFI44, MRPS5, LOC284661, MAIP1, MIR205HG, MIR4643, GNA11, ITGB3BP, AGAP3, ARHGEF39, NDUFA2, GINM1, ABCE1, HPF1, NDUFAF5, MIR449B, FHIP2B, HASPIN, CYTH3, GALNT12,
C2CD2, DDR2, METRNL, MIR4252, GCC2, NDUFAF4, MC2R, CDR2L, LOC100132831, MRPL40, ADGRG7, KLHL17, NDUFS7, DOP1B, MED27, BTBD3, COMMD3-BMI1, C3orf70, BLMH, IPO8, BDP1, MIR3167, GLG1, FLVCR1-DT, KCTD12,
APOF, ECSIT, ADCK2, LTC4S, GLCE, MIR497HG, CEP78, LOC100287704, CCNQP1, ANAPC11, MIR3691, ENO1-AS1, DNM1, FNDC3B, MAST3, CCDC178, MINDY4, LOC728739, MRPS6, KRTAP10-11, GCK, APCDD1L, PAK6-AS1, FBXO34, FAM222B,
LINC02875, CCDC28A, DNM3, ANO7, LOC285484, NMUR1, DLL1, EIF4EBP3, CYP2W1, FOLH1, GTF2B, MIR4687, CNOT2, MYO18B, MIR338, CDK11A, ITSN2, FAM184B, MCFD2, DAPL1, H1-8, GSTCD, NATD1, LYSMD2, HEXD,
AZIN1, CTRB2, MIR92A1, LOC374443, LOC91450, DOP1A, HPS3, NLRX1, GSTM2, FOXN2, COASY, MIR1468, KIAA1328, SACK1G, ARMC2, GGPS1, KHDC4, ZSWIM9, CACUL1, NPC1, NKD1, ANXA4, DNAJB8-AS1, CDC25B, CARD9,
KCNS3, NRCAM, MIR4800, MRPL35, HRAS, MORC2, CHFR, MIR346, MRPL33, LIME1, MRPL39, CCDC61, EPM2A, NRN1L, NEK7, CRYAB, GAPDHS, AKAP11, GIMAP3P, GALM, H2AC6, BRF1, MIR499A, CEND1, MIR3913-1,
CDH2, TLE5, ABCB6, GIMAP1, EPHA10, ALYREF, LOC389705, MRFAP1L1, NCOA7, IRGM, AP1AR, AKAIN1, MFAP3L, LYPD3, CBARP, JARID2, MSC, ATPSCKMT, COLGALT1, MID1IP1, ATOH1, GRM8, LUM, IFI27, CIDEB,
MRPL43, NAA11, CALHM1, EYA4, NPY, CFAP300, CYP4F11, MORN5, GUCA1A, MBD5, BCKDHA, INTS7, ZFTA, IFT140, NEIL2, ARMC6, CUL7, PEX39, H3C6, H4C15, LOC100132891, C8G, A1BG-AS1, LHB, CALHM5,
GOLIM4, ITPK1-AS1, ARL9, LOC100130093, FHOD1, NARS2, NARS1, NUDT10, CACHD1, MIR4500HG, CCDC148, ARPIN, HSD17B1, C10orf67, LRRC40, CELA3B, FLJ40194, NKX2-3, DCTN1, BARX2, NEU3, LTV1, EFCAB13, FDX1, FUT5,
LCMT1, B4GALNT3, QNG1, ADAD1, H2AC17, MRPS34, BCAM, NABP2, E2F4, FURIN, KIFC1, KLHDC10, C19orf33, MYO6, NTNG2, MIR3115, DCUN1D5, GIT2, ACP6, ERLIN2, CPSF1, LOC100129620, MT3, BCAR3, GET4,
LINC00467, GLI4, CERCAM, FSIP1, CXorf65, MIR3909, EVC, LCN15, MIR23AHG, MIR3689F, MT1X, CACNG3, LOC100506469, MIR4673, ELF2, NEDD1, AKAP4, DNAJB2, GDF11, KRT37, DOC2GP, APBB1, EPG5, FBXO2, TENT5A,
ADRA1D, CTNNA1, NBEA, AP1M1, ASB13, ERI3, MIR3143, REX1BD, MTMR9, ARHGAP17, DNAH1, AHCY, ME2, NBPF1, HACL1, IFIT1, EMB, LRRC8C, CNOT4, LRRC57, CSPP1, NAA30, KRT3, GJD3, ANKRD52,
NIPAL1, DACT3, LRTOMT, IL17REL, SACK1F, DDX54, DTNB, ADAMTSL2, FUBP3, FGD2, EPCIP, GSDMB, HPVC1, DOC2A, PABIR1, CFL1P1, CEBPB, ATP5PD, GJA1, OTULINL, BFAR, APH1A, BCAP29, CEP290, DBF4,
NUDCD3, NDUFV3, NIFK, MCL1, MIR298, ASB8, COMTD1, LOC100134368, CREM, NCKAP1L, HLA-DRB5, ARK2N, ATP6V1D, CA6, DYM, KRTAP3-2, GABRR3, CUEDC2, CEP128, CACNA2D2, KDELR1, MIF, LYRM4, CISD1, CPQ,
SINHCAF, DDX53, MSH4, MIR4649, CA14, MIR152, CHCHD3, NLRP5, MIR591, LECT2, MIR548AN, ARHGEF1, EP400P1, IGFBP4, CREBZF, FNDC10, MMRN2, HES6, ABHD16A, EEF1E1-BLOC1S5, CASP1, MANBAL, GNB2, CXCL12, GUCY1A1,
ENO2, CEP57L1, CFDP1, BCL2L2-PABPN1, MIR23C, DBT, FAM78A, IFNLR1, HDAC5, CXCL8, HULC, LDB2, METTL1, MIR132, GSC, FBXO16, MAST4, CFAP157, LRRC10B, DDX5, LOC100128288, MT1L, CNP, EYA1, CNKSR2,
MINAR1, MIR3689D1, CDK17, HERPUD2, MIR4754, NDUFA6, GID4, LOXL2, C4BPA, LIN9, KLHDC2, GFER, HNF1A, MTO1, MIR4678, ABCB8, KRTAP9-2, LRRC56, DCTN4, INHBE, ANKRD6, LOC286059, NCAPH, GTF3C2, LINC00525,
MAN1A1, IRAK4, EPB41L4A, EDC4, COLCA1, CLIC1, BAMBI, CLDN20, IL7, MICU1, MIR4727, MIR4273, LEAP2, HNRNPA3, GCA, LOC155060, ACOX3, FOXA2, LDLRAD4, GOLGA8A, KLF5, KLHL12, NRIP3, NECAB2, GRAP,
SPMIP5, ANKHD1-EIF4EBP3, BCHE, MIR4762, DEFB1, MOAP1, MYSM1, ATL1, DIO3OS, ADAM11, GPR25, INPP1, CDH1, EML5, LRRC24, HMGN4, H3C4, FDXACB1, ANKRD20A5P, LINC00273, MAP1S, METTL24, COL25A1, E4F1, MIR3649,
LGALS9, CCIN, COA8, ALG10, B4GALNT2, LRP8, LOC100131047, MPHOSPH9, H2AJ, C17orf58, CXCL11, IRAK2, NAALADL2, FRS3, CYBC1, EDF1, ARPC4-TTLL3, NEAT1, EXOC3L4, FBH1, JCHAIN, EFNB2, AWAT2, EHBP1L1, ATXN3,
KRTAP10-10, MIR301B, EPRS1, H4C13, CFLAR-AS1, JTB, MRPL38, MIR3180-4, PRXL2C, IGFBP1, FOXD3, AMPH, ARSL, LOC100505782, CENPM, MIR3678, ANGPTL5, GDAP2, COMMD7, KRTAP5-4, H2AC7, CCDC25, SLC60A1, KNTC1, ASB16,
HIC2, FERD3L, TSLIG3C, B2M, MIR195, KLHDC8A, ASRGL1, KRTAP10-3, CHST12, GPATCH11, CCT6A3P, FAM124A, EHD3, HEMK2, HMSD, NRG3, HSPE1-MOB4, EBLN1, MIR4439, DCAF10, MAGEB2, ABHD17C, IBTK, COL24A1, B3GNT4,
LOC554223, DPPA4, KLF16, MIR4442, LOC100499489, MAGEA8, BRIP1, BCL6, CLASRP, MGAT5, CAD, CDC34, FBXL12, KBTBD4, ATN1, HUS1B, GFOD1, KLHL15, HSP90B1, FAM3A, IGSF21, CH25H, HOXD9, MCAM, KPNB1,
CARD18, ELK3, NRM, GPAA1, ALG14, NAMPT, CYP39A1, GALNT14, ABI1, MIR4692, H1-0, C1orf210, GSTO1, CAND2, CETP, ARL1, HARS1, CELSR2, FXR1, LYPLA1, KAT2A, GPR88, MIR3656, ARHGAP25, EID2B,
MLX, FNTB, MAPKAPK3, LRRN4CL, DBNL, NEK2, MIR554, LRRC58, INTS5, CAMK1, DDX19B, NFKBIB, CFAP46, ASTN1, ASAH1, IGSF22, DENND3, MIR3667HG, HIPK3, METAP2, H2AC15, H4C4, NME1-NME2, IDNK, HERC3,
MAGEA9, KAT7, MIR1276, EXOC1, ANKRD30A, DPH5, CDC45, NR0B2, BICC1, ACRBP, DPF2, MIR3185, GPR155, LOC440600, ADAMTS12, EDN1, GNL2, ADIRF, IL4, LANCL3, NEK4, GPR55, EXOSC9, GORAB, FGF13,
MIR3621, CYC1, SHLD2, GSN, VIRMA, KRTAP3-1, BCL2L11, NLGN4X, MIR4648, KLRB1, NOL11, ELP6, ARL2-SNX15, HEXB, HSD17B11, ADAMTS6, ADORA2A, DUSP6, CDK5RAP3, MMP15, QTMAN, CAPN10, MAGED4B, KCMF1, GAB2,
MIR374A, LRRTM1, LIFR, EPB41L1, CHLSN, DNMBP, GAMT, NSUN7, COPB1, BMP1, DPH1, FAM225B, GPT2, FAM161A, ADCY6, HOTAIRM1, EXOC5, LMOD1, MRTO4, LIN37, MAX, AUP1, NPBWR1, ARL3, IL9R,
GPR137, DAOA, ASIC4, NOL4, DUSP21, ATP11B, GALT, AGAP2, CROCCP3, NME1, ANP32B, KIAA0930, ALDH3B1, NFAT5, ING2, CCDC186, CFAP52, COPS4, LRRC49, NLRP10, CLASP2, DLST, FAXDC2, HNF1A-AS1, COX8A,
AVL9, IFT172, ADIPOR1, DLL3, DRG1, ITGBL1, MIR4726, DEPDC5, ADGRD1, DAP3, IL1B, FITM2, FGD3, NAPSA, BPNT2, HEATR1, ADPRM, DNAJC5, CAPN2, ABCA15P, AFP, NEIL1, CDC14C, MCRIP1, EZH2,
KAT6B, GSTO2, MIR3157, CALM2, MAGEC2, ISCA2, DCTN6, MSANTD2, LCMT2, C9orf50, HLA-A, NEK5, ANXA1, HSD17B4, ABCC4, CENPS-CORT, MAP4, EGR3, FLJ36000, MIR3978, GLRA4, BICD2, GZMH, LOC100506688, GCAT,
EIF3K, MED19, CYP3A5, MAP3K10, ASAP3, ATAD2B, MIR4655, DEPDC1B, CAHM, NSUN6, NLRP6, ISCU, DVL2, CSGALNACT2, ODAD3, CLRN1, HMX1, GBX1, MKX, DHFR2, DNASE1L2, CDC25C, NDRG3, C1QL3, NDUFAF8,
ZNG1C, CCDC159, MSI2, MTNAP1, SMIM29, MIR4638, FRK, IFRD2, C1orf226, CAPNS1, CDC42EP2, MIR635, CNOT10, FAM3B, MIR19A, EPHA7, GJB6, ALPK2, DCTD, HNRNPKP3, CLDN7, CLYBL, HNRNPM, COL4A2, HGS,
GOPC, INPP4A, CCDC144CP, MIR193B, BOD1L1, INE1, GM2A, RLIG1, MIR191, HCFC1R1, HAUS1, ALG10B, CC2D1A, ASMT, NDST1, CDH23, ACOX1, FKBPL, DGAT1, HCG4, FBXL8, MRPL9, KCNK3, C11orf86, MIR21,
IMPDH1, HYOU1, ALDOA, LOC100126784, MIR3188, MRPS26, MIR4795, MIR626, LDLRAP1, FAM223B, POU2AF3, NPHP3-ACAD11, APPBP2, FAM181B, CLUH, LOC100289495, DDX3Y, HECA, DPY19L4, MIR365B, NUDT15, DGLUCY, CDCA7L, LPCAT4, CSNK1D,
GPM6B, MMP24, DNAJC2, MIR1227, BMP4, NDUFC2, CBLN1, ATP5F1C, DBF4B, CBX8, DNAJC25, MIS18BP1, AOAH, RAMAC, IL7R, CXCR5, DSCR8, ISY1-RAB43, DENND4B, EVA1C, LOC729609, H4C12, DISP2, GDF7, MIR3692,
BHLHE40, COL4A5, ITGAV, CPSF3, BCAN, IFI30, GSTM4, MIR9-2, MIR4304, ASPSCR1, MCAT, KATNB1, CASC15, MTX2, DNAI1, FIG4, COBLL1, COPG1, CMC4, KIAA0319L, GABPA, BHLHE22, CARNS1, LRIG1, LNPK,
DBIL5P2, MAP7D2, ADGRG5, FXN, EEF1AKMT3, KNL1, LRFN1, NKAPL, KIF14, DNAJB14, JAM2, BPHL, CCDC81, COMMD2, MIR516A2, C20orf204, BLVRA, IFT122, DNAH14, HBD, MIR1471, CASR, CDHR4, CD180, MFAP1,
ERBB4, CCR5, CTSL, CSMD2, IL6ST, DLG3, DNM3OS, ADGRL1, HPD, CRYGN, EIF4H, FAM222A, COPRS, ESRP1, MIR3913-2, ACSF3, NOM1, MAU2, C8orf44-SGK3, INSIG2, EZR, GPR32, LRCH1, ANXA2R, LOC642852,
NGLY1, LYL1, CD160, CC2D1B, CCDC91, MBD1, EXO5, CAPN6, HSPD1, FANCI, MAPK14, LOC100128531, ARF5, MIR3199-2, ATP9A, MIR29B1, MIR4690, KISS1, KCNA5, NDUFS6, CAPN11, NAPG, LINC01546, NFASC, FHAD1,
HAGHL, DTX4, MIR520E, COTL1, AHNAK, FANCL, FKBP1A, ALDH1A2, ECI2, CD38, FGF18, MIMS2, LOC100507351, MPO, ADAMTS17, ENTPD8, ABHD4, DNM1L, FAM24B, MIR323A, ELOVL3, LOC100507537, MRM1, CDNF, MIR499B,
EVI5L, LCTL, BTBD1, ATXN7L2, KCNQ4, NDUFB11, DSTYK, ATP5MC1, MIR219A1, CAPZA2, GYPA, FAT4, DTWD2, NAE1, GATD3, NSMCE1, C1QTNF12, MSX2P1, CCL22, C2CD3, MACF1, GPR84, MRAP2, JPT2, RELCH,
MIR24-1, FAM218A, H2BC4, ABL1, SLC71A3P, MIR936, MCM2, MKLN1, LINC00319, LMAN1L, HIGD1A, H1-3, CHURC1-FNTB, NOTCH2NLA, ABCG2, MED13L, GCLM, CCDC77, CYB5R3, CARF, CSTF2T, CRK, MRPL18, CCDC184, FASTK,
FAM107B, LINC01547, ABHD14A-ACY1, FBXW4, BHLHA9, MIR196A1, KCTD21, NPFF, MIR4292, MIR4513, GGTLC2, MIR935, AMHR2, HABP4, ELL2, KLHL5, TMT1A, MRPS12, COQ8B, BLVRB, HAND2-AS1, DDI2, LOC100287792, CALB1, ANOS1,
ADAM10, DCPH1, ALKBH3, NRBP2, CTSO, GNMT, KRT77, NPPA-AS1, HSD3B2, GRK4, GRPR, NLK, SPEN-AS1, C1GALT1C1, DCLK2, IGFLR1, GKAP1, DEPTOR, GPBP1, EVC2, LALBA, NR4A2, HSPA4L, NETO2, MGST2,
FERRY3, MIR4530, LOC729911, GUCY2EP, COX8C, TENT5C, AP1B1, VPS50, MIR3651, GNPDA1, LOC729080, H4C3, PRXL2A, DAZL, CWC15, ABLIM3, ITGA1, MCM3AP-AS1, NICN1, DERL2, COX10, ATP2B4, LRRC73, TASL, ATRIP,
CHMP4C, IGFBP7, M1AP, BRK1, COMMD4, AOC4P, ANGPT2, FAM149B1, NF2, HEBP1, MIR302A, RHEX, MIR564, DYNLT3, EEF1AKMT2, DHODH, MIR4309, KRTCAP3, CAMK1G, KMO, FGF1, JRKL, CLEC2D, MIR4453, MYL9,
SACK1B, EFTUD2, GPRC5B, C1QTNF2, ADAM21P1, AFF1, DPY19L2P3, HLA-DQA1, CGNL1, MGC16025, CDC42, CDKAL1, MIR4647, LOC100379224, GRIN3B, MIR561, ARL16, MSTO2P, FBXL5, CD19, FLVCR1, DNAAF4-CCPG1, BTN3A1, FMNL2, FZD2,
AK4, DIRC1, RUMY2, NCOA6, FSBP, SPINDOC, MIR1262, ACO1, GUCD1, GANAB, ENOX1, C1R, MED21, MAPK8IP2, BLOC1S1-RDH5, MIR2355, MAPK12, FRMD8, EIF3F, NUDT12, CLDN18, JAK1, ABCG5, ART5, KIF3B,
CCL27, ABCA8, IQCF6, LOC283914, ARPC5L, EPB41, LOC643542, FAM47E, MIR4677, HSPG2, DDX6, HOXB2, ABCC13, KIF2C, FOS, MMAA, BNIP3L, CXCL1, COMMD1, NOC2L, NIBAN3, CPA4, LAMB2, HAMP, AQP6,
C6orf89, MOCS1, DDIT4, IL17B, MIR4323, BTBD6, GTSF1L, AHCTF1, C3orf85, MIR3688-2, EIF4G2, JUN, MSX1, GLO1, AIRN, MCF2L-AS1, B3GNT5, HEPH, AURKC, AFDN, ZNF22-AS1, NKAIN4, CNTROB, BAX, CS,
NEBL, BEST4, KRTAP1-5, DHDDS, C19orf53, LOC100505795, KIF22, HCCS, LOC284865, GABRA5, LZTS1, CCDC158, CALHM2, ANKRD33B, GPR137B, FAM215A, APLF, DEGS1, NFKBIE, HTN1, LINC00092, ATP2B2, COL1A2, FGF3, GPR139,
ELSPBP1, CDH16, ISYNA1, CFAP298, CLEC5A, CAPN15, NAPRT, C14orf119, FYCO1, MIR4521, FAM110A, MIR219A2, LOC286238, FOSL1, MARVELD3, GRB2, CEP15, HPGD, GFPT2, BTBD7, ARL5B, B4GALT5, AANAT, DEF8, ETFBKMT,
KRTAP4-11, MON2, EPHX3, COLGALT2, DTNA, SLC49A4, GRM4, NFKBIZ, MIR4520-2, ARX, ARFIP1, LCE3E, GALC, MSH5, CRKL, CENPBD1P, ARMC10, CMPK1, EBF1, BLNK, CCDC71L, CIAO3, ATF3, LYRM1, NPBWR2,
BRINP1, HOXC8, H2AX, CDCA4, JADE2, DLK1, MTAP, CXCL17, BLID, CLOCK, LYPLAL1, INPP5K, MCOLN2, LOC100131691, CTSB, GCNT2, FRG1BP, HGF, ANAPC4, ANKRD31, SLC71A2, FADS6, MIR4665, JMY, KCNQ3,
CDV3, HNRNPLL, ERBB2, CALCA, HDDC3, ZFTRAF1, KCTD3, TSLIG3B, FAM174B, PRMT2IP, MIR451B, EPC1, GCN1, LOC100287846, MPDU1, ETV7, CEP19, NRADDP, IQCH, MED28, CTSE, HNRNPU, KRABD4, LARGE2, COA5,
BMP5, SLC71A1, C1orf35, AQP9, HOOK1, ABHD6, MIR1244-2, LINC01554, BBLN, ANO10, ALAD, LYAR, LRTM2, MFN1, MIR212, AP3B1, EPB42, EIF5, AXDND1, HRH3, ACTN4, BUD31, CLCC1, NR5A2, ENTREP1,
FGF19, NCAPD2, KLHL4, MIR141, KBTBD13, CEP250, GPR65, CLRN1-AS1, METAP1D, LOC284009, GPM6A, LOC100294362, ELK4, GNAO1, HYCC1, CASP2, C12orf71, KIF1B, BAHD1, LOC100190940, MAPK4, GAREM2, CCDC93, MYBPH, KIF20B,
LRFN4, AOC2, CLDN5, MIR4514, GPHN, MTRES1, LIX1L, LINC00852, CCDC69, INMT, N4BP2L2, CKLF, MIR3646, IFITM2, LPIN3, APEX1, MAN2B1, LOC100132077, MRPS33, GAPT, LOC100130417, LCK, LAPTM4A, FOXR1, KPNA2,
ETV4, EID1, MIR3065, HSPA13, MIR3158-2, ATP6V0D1, GOLM2, HSF4, ATP8B4, LOC642361, NRAD1, NKTR, C19orf25, LTA4H, MED17, CHP1, KLRC2, EIF5B, FZD1, FBXO44, GEM, GTF3C1, TMEM266, MAP3K9, DNAJC13,
INTS15, NDUFB4, BSPH1, FGF21, DENND4A, KLC3, FAM47E-STBD1, GATA6, CDCA3, LOC100129935, CLU, MEI1, NAPA, MIR1249, AKAP8, MRPL51, DHX36, NAA20, MIR1234, FRAT2, ECE2, HCAR1, ANKRD27, EPHB1, BORCS8,
CLDN10, ALG11, IFNGR2, DPCD, SLIRP-OT1, ADAMTS13, DGCR6L, CEACAM6, FOXA3, IL1R2, LOC643387, CLIC3, ATP5F1D, MANSC1, MTA3, DYNLL2, KPNA6, KNSTRN, KLHL11, LRRC36, MIR4523, APLP2, RIDA, ASB11, KCTD11,
MRPL20, HTR3A, NT5DC1, LBH, LPCAT3, CFAP53, PLPPR5, ERVFRD-1, MID1, EMBP1, MESD, HHATL, DHFR, MIR569, ADGRV1, FGD6, PPDPFL, DNAJC21, MRPL50, KIF1C, LIMK1, GNRHR, IL12A, CCNDBP1, FAM133A,
DUSP9, CFAP144P1, ILF3, CCDC74A, INTS6, ANKAR, DBP, GNPAT, ADAMTSL4, MED4, COPZ2, CBX5, DNAH9, LPAL2, CCDC40, DTNBP1, NAA80, MRPL46, CCZ1B, MSN, BCL3, ACTR1B, NMBR, GIPC3, GPR153,
ISLR, AACS, EEF1G, BAK1, ELP3, DNAH11, DHX34, NDUFB7, GFAP, FLJ37201, AURKB, DDX11L10, EFNA2, FAM110C, CSNK1E, NPM3, CCDC138, ASNS, BTG2, LDHA, CNN1, KBTBD11, CD4, LINC00469, CSF3R,
FAN1, HDAC9, ENDOU, MS4A15, IKBKG, DMAC2, DCAF7, MIR645, ACSL3, CLPP, SRARP, DPY19L1, DNAH12, CSTPP1, KCNE3, MIR4256, FANCF, FOXJ3, H3C1, DACH2, DERA, ARL6IP5, AGL, GNA14, CTDSPL,
ARHGEF19, LILRA2, BCS1L, EPOP, DNAAF2, HMGCS1, GORASP1, CEP152, DSP, C6orf120, NAA50, CFAP68, MIR3176, BRINP2, GSPT1, CDCA7, LINC01548, BRF2, KCTD13, CYP11B1, CNEP1R1, AAMP, NEK1, HDHD5-AS1, HOPX,
MIR484, EXOSC8, KRTAP3-3, GPR37, CLCNKA, FIRRM, ARHGEF9, CELF1, CCDC140, MARCHF2, NR2C1, MTSS2, KIDINS220, NMT2, CTNNBIP1, GPBAR1, FBXL7, CRCP, FKBP8, ALDH2, GCGR, DNAJA4, H2AC4, NMNAT3, GPD1L,
BARD1, MYL3, KCNN4, CACNB4, LINC00473, NAT9, GGT6, APPL1, H2BC21, CST9L, DEFB136, DNAH10, FRS2, BCL10, ANKIB1, MTCL1, KCNT1, COL17A1, LIMCH1, MAPK8IP1, CD1B, MIR3622A, IFI44L, CTNNBL1, EGR1,
NSRP1, CCDC167, CCDC171, LRP4, CHMP1B, MIR515-1, MSH6, LCOR, IDUA, GPBP1L1, IL17RA, CATSPER4, ARHGEF26-AS1, LHFPL2, DIS3L2, CRACD, KLRK1, MIAT, GAR1, ARMCX5, ESYT2, C16orf89, F11, KRT15, MIR214,
DKK4, DAGLA, ASB1, PLAAT1, ABCD1, LOC644189, DDX52, LOC643923, LOC284080, CLN6, RUMY4, LRR1, LOC100289561, GTPBP2, KNOP1, MIR99B, HERC1, CACNG7, AOPEP, EXOSC2, MIR1180, CKMT2, ESF1, MUCL1, C22orf31,
CECR2, CARD8, HPX, KLHL23, ISG20, ESRRG, ART3, LOC100130700, CNKSR3, MSLN, MTPAP, GABRA2, KYAT3, NAPEPLD, KLHL32, GTPBP4, ARL2BP, MYH2, ANKRD55, BDH1, MOB3A, DCP1A, EXTL3, GUCA1C, DCUN1D2,
KCNC4, CELP, MYO15B, MAFB, ERAL1, ERG, KCNK6, MIR4465, BRCA1, MORN2, CHN2, AMOTL2, NPB, MIR200B, MAP1LC3C, MAB21L3, CCDC197, DCAF5, COX16, ACTRT1, MRPS18C, DDRGK1, INTS6L, DOCK5, MYADM,
MIR4672, MFSD2A, LMO1, FGF22, HAGH, C9orf43, LOC100287015, MIR4745, EIF2B1, HPSE2, GLIPR1L2, AP5S1, EMC9, G3BP1, FKBP4, DDHD2, A1BG, LOC81691, CCPG1, MICALL2, HSP90AA1, MIR223, MAVS, KRTAP5-5, GOSR1,
EPX, LMTK2, ENOX2, CIB1, DUSP18, MIR567, ADD3, LOC440028, BLOC1S1, EP400, CLCF1, HOXA2, FADS1, IPO5, ERCC8, MAP3K6, CMSS1, NR2C2, CCDC127, LOC654342, ADAT3, GAL3ST4, MIR1265, MEX3A, DIP2B,
IL12RB1, NUDT1, BAGE, ITGB1, ASB3, MIR4441, CPXM1, CHRNA2, ARL6IP4, COPS6, CHST1, CFAP36, ANKRD20A2P, CYB5R4, FBXL21P, CAMK4, COQ10A, NMU, HOXB3, ITGB4, CHTF8, LIN7C, ACVR1, AGER, KLHL2,
IRAK1, FREM2, MIR631, LMF1, GAD1, CTXN1, LYN, C19orf81, HMX2, HMGB2, MT2A, INTS2, KIF4B, VCF2, MIR4669, MDS2, MIR4295, MIR3665, ATP5F1A, ARHGAP44, EIF4EBP1, ACADVL, CMTM1, DENND10P1, FAM120AOS,
MON1A, CCDC66, NFIA, DNAJB9, FAM120A, MESTIT1, FGF23, AUTS2, MIR1306, APTX, FAM217A, AGTPBP1, GTF2H2C_2, ARHGEF38, LOC100506085, LTA, HRK, CENPL, CELA2A, CACNG4, FSAF1, CLCN3, CYB561D1, PHETA2, ATP13A2,
ITCH, CAPN7, C16orf96, DDO, LCNL1, HSD17B8, AGPS, MIR153-1, H3-3A, MIR4469, DNER, MMD2, FEV, CANX, CDC25A, IP6K3, MIR3679, FREM3, ID4, ERCC6L, CALHM3, ADH5, MMP9, CCDC89, DNAJC28,
EVA1A, CTSV, ATP10D, MYLK-AS1, LOC646626, TMEM268, METTL3, CCN1, MIR3158-1, MIR3610, NKG7, ERFE, CENPS, LONRF3, EBI3, MIR4483, BNIP5, NDUFA13, BLOC1S4, LRATD1, EVX1, DDX21, ELAC1, BIRC2, CYSRT1,
ACD, CLK2, IZUMO1, LOC441666, MTMR4, IFIH1, CNOT8, APOBR, MIR215, COL19A1, HSPA7, LAMB3, DMRT3, KCNV1, ARL13B, E2F8, GHDC, CBX1, TRIR, ATP12A, BMI1, CCDC6, ARPC5, BMS1, GLIPR2,
ADRB2, MYRF, NFKBIL1, CCK, LOC100287036, BROX, MRGPRX1, CIAPIN1, MSL3, EIF2AK1, FBN1, EDA2R, NCAPG2, JAML, CIMIP2B, WASHC4, PVALEF, ANKRD53, MIR1279, DLX3, MIR1253, NUAK2, G2E3, HACD3, CORIN,
NSMF, GDF2, MIR4260, DNAJC3, GARIN5B, ARHGEF37, MIR4735, DGCR6, MRS2, CKAP2, ARHGAP42, LDLRAD1, GLTP, AUH, COXFA4L3, NR1D2, EBF4, LMAN2L, FAM162A, COPS7A, GNB4, AGBL5, NIPAL2, KCNJ2, MAGEA3,
ATP6V1B1, MIR3677, EIF3G, BOC, LOC100506368, NEK9, CTNNB1, ASAH2B, NLRP11, MRPL32, FAM193B, AJAP1, NHSL3, MIR3618, COLEC11, LOC100507501, LINC00485, GNRH2, FAM27E5, FTLP10, CPLX1, ALDH1A3, ITIH4, CLEC11A, IDH2,
DPY19L2P4, NIT1, DCP2, GEMIN6, MICU2, NCBP2, LINC01465, DUSP19, BCL2L13, CUL3, MCCC2, HAND1, DEFB134, ARGLU1, NCKAP1, C1QBP, HMGA2, MIR378D2, FERMT1, GPATCH1, CCN3, LOC646268, APAF1, MRPL23, CCDC80,
SPACDR, KCNK15, CEP57, NDUFS8, MRPS23, MIR3926-1, CETN2, HTR3B, KRT8, MIR4724, FADD, MYZAP, FER1L4, CDC42SE2, LUC7L, AKAP14, ACVR2B, CDKN2B, ACKR5, MSH3, ALK, ARC, B3GNT1, C8orf34, GAB4,
CEBPD, NEU1, LOC645752, CR2, HPGDS, NAP1L4, MRPL1, ARHGAP21, CUL9, FOXO1, CACNG5, CD2, LSR, C18orf32, HBQ1, KIF4A, CTBP1, DPP4, KLF9, DPEP3, DCAF8, ANKRD46, MTFR2, ASTN2, CALML3,
MIR378E, AIMP2, KCNB2, MIR373, LOC100129534, FBLIM1, C1GALT1, APOBEC4, MARCHF7, CCT3, GPR135, EGLN1, ARL11, KDM1B, GAPVD1, CEP192, FZD3, EPB41L4A-AS1, EIF4G3, CCNP, ALOX15, ARPC1A, GNAI2, FRMPD1, GRPEL2,
TRMO, ARHGAP29, LLGL2, ALG9, MTHFS, NTPCR, AAMDC, MIR4658, NPR2, BRI3BP, DDB1, CTHRC1, BPTF, MIR646HG, LIG1, CENPT, MOB1A, CCDC137, SHISAL1, CNTLN, BATF3, MIR4729, NEURL2, KIF18B, ATP6V1G1,
HERC2P2, E2F1, DNAJC18, LINC02249, ASXL1, IL21, CCNL1, ACTC1, FAM224B, DPH6, FANCG, NRXN1, LOC399715, MC3R, B9D1, HID1, DENND11, KDM3B, GPR37L1, MROH8, APOO, ETAA1, CRTAP, NBPF10, IYD,
HDAC7, BDKRB1, INTS9, DDT, NDUFA8

Link: http://www.ncbi.nlm.nih.gov/gene/4609
